THRA (thyroid hormone receptor alpha)
Homo sapiens, TFLink, small-scale evidence

Targets (5):
- POR (cytochrome p450 oxidoreductase): chromatin immunoprecipitation assay, electrophoretic mobility shift assay, inferred by curator [HTRI]; PMID 21393444, 22900683
- CGA (glycoprotein hormones, alpha polypeptide): electrophoretic mobility shift assay, inferred by curator [HTRI, TRRUST]; PMID 29087512, 22900683, 9709914
- CBX4 (chromobox 4): inferred by curator [FANTOM4_via_DoRothEA]; PMID 10965896, 20211142
- E2F1 (E2F transcription factor 1): inferred by curator [TFactS_via_DoRothea]; PMID 22761861, 12511608
- SERPINC1 (serpin family C member 1): inferred by curator [TRRUST]; PMID 29087512, 8910619
